Gene set: Allergic angiitis
Species: Homo sapiens
Database: Enrichr library Rare Diseases GeneRIF Gene Lists
Set type: genes associated with a disease
Resource: https://www.ncbi.nlm.nih.gov/gene/about-generif

Genes (31):
- CCL11 (C-C motif chemokine ligand 11)
- CCL17 (C-C motif chemokine ligand 17)
- CCL26 (C-C motif chemokine ligand 26)
- CD226 (CD226 molecule)
- CXCL8 (C-X-C motif chemokine ligand 8)
- FCGR3B (Fc gamma receptor IIIb)
- GHRL (ghrelin and obestatin prepropeptide)
- GHSR (growth hormone secretagogue receptor)
- HLA-A (major histocompatibility complex, class I, A)
- HLA-B (major histocompatibility complex, class I, B)
- HLA-DRB1 (major histocompatibility complex, class II, DR beta 1)
- HLA-DRB3 (major histocompatibility complex, class II, DR beta 3)
- HLA-DRB4 (major histocompatibility complex, class II, DR beta 4)
- HMGB1 (high mobility group box 1)
- IL10 (interleukin 10)
- IL25 (interleukin 25)
- ITGB2 (integrin subunit beta 2)
- KLRK1 (killer cell lectin like receptor K1)
- LAMP1 (lysosome associated membrane protein 1)
- LEP (leptin)
- LEPR (leptin receptor)
- MBL2 (mannose binding lectin 2)
- MMP1 (matrix metallopeptidase 1)
- MMP2 (matrix metallopeptidase 2)
- MMP9 (matrix metallopeptidase 9)
- MPO (myeloperoxidase)
- PRTN3 (proteinase 3)
- PTPN22 (protein tyrosine phosphatase non-receptor type 22)
- RNASE3 (ribonuclease A family member 3)
- TRB (T cell receptor beta locus)
- UCP2 (uncoupling protein 2)
